GO term: long-chain (3S)-3-hydroxyacyl-CoA dehydrogenase (NAD+) activity
Species: Danio rerio
Database: Gene Ontology annotations
Description: Catalysis of the reaction: a long-chain (3S)-3-hydroxy fatty acyl-CoA + NAD+ = a long-chain 3-oxo-fatty acyl-CoA + H+ + NADH. A long-chain fatty acid has an aliphatic tail containing 13 to 22 carbons.
Identifier: GO:0016509
Parent terms: is a (3S)-3-hydroxyacyl-CoA dehydrogenase (NAD+) activity
Aspect: molecular function
Evidence codes: IEA electronic annotation; ISS sequence or structural similarity

Genes annotated directly (1):
- ehhadh (enoyl-CoA hydratase and 3-hydroxyacyl CoA dehydrogenase): enables, ISS; IEA
